mesendoderm development (GO:0048382)
Mus musculus, miEAA, GO Annotations indirect mature

microRNAs (18):
- mmu-let-7b-5p
- mmu-miR-122-5p
- mmu-miR-124-3p
- mmu-miR-129-5p
- mmu-miR-149-5p
- mmu-miR-150-5p
- mmu-miR-15a-5p
- mmu-miR-26a-5p
- mmu-miR-27a-3p
- mmu-miR-30e-5p
- mmu-miR-324-3p
- mmu-miR-338-3p
- mmu-miR-466f-3p
- mmu-miR-466n-3p
- mmu-miR-467f
- mmu-miR-503-5p
- mmu-miR-5107-5p
- mmu-miR-669m-3p
